Gene-disease associations from all sources, text mining included, DisGeNET
Organism: Homo sapiens
Each line gives the genes, then the name.

ATL1 -> Penetrating foot ulcers
ATRX, POMC, INPP5E, NOS3 -> Penile Diseases
IFNA2 -> Penile curvature
PTEN -> Penile freckling
KLK3 -> Penile swelling
KRT10, TP53 -> Penile warts
THAS, FZD2, TAGLN, FMN2, PORCN -> Pentalogy of Cantrell
DCXR -> Pentosuria
PDGFRB -> Penttinen-Aula syndrome
AGT, CYP2C9 -> Peptic Ulcer Hemorrhage
ALB -> Peptic Ulcer Perforation
MUC5AC, SLC22A18, SAFB -> Peptic ulcer of esophagus
IL18 -> Perceptual Disorders
CD40, NFKB1, ARHGEF7, ASCC1, H3P40 -> Perceptual disturbance
SCN4A, DMPK, MBNL1, CLCN1, DNAJB6 -> Percussion Myotonia
CAV3, HINT1 -> Percussion-induced rapid rolling muscle contractions
IL6, CXCL8, IL10, TNF -> Perennial allergic conjunctivitis
FUT1, IL2, CCL27 -> Perforin Deficiency
SLC6A4 -> Performance anxiety
MIR192 -> Periampullary carcinoma NOS
MNX1, IL10RA, IL10RB, IL17A, ACAD8 -> Perianal abscess
PLAGL1, BHLHE40, DELEC1, ZACN -> Perianal warts
DSPP, SMOC2 -> Periapical bone loss
DLX3 -> Periapical tooth abscess
IL2, MPO -> Periarteritis
NT5E -> Periarticular calcification
IL6 -> Periarticular osteoporosis
ASAH1, IARS2 -> Periarticular subcutaneous nodules
EDN1, GNAI3, PLCB4, PTCH1, AUTS2 -> Periauricular skin pits
CRYGD -> Pericardial Effusion, Chronic
SMUG1 -> Pericardial Solitary Fibrous Tumor
TRIM37 -> Pericardial constriction
TRIM37 -> Pericardial constriction with growth failure
FAT4, CCBE1 -> Pericardial lymphangiectasia
CSF3 -> Pericardial mesothelioma
CRP -> Pericardial thickening
IFNG, ADA -> Pericarditis, Tuberculous
CRP, GGT1, MMP9 -> Pericementitis
IFNA1, IFNA13, IL12A -> Periductal mastitis
MBTPS2 -> Perifollicular fibrosis
